microRNA set: box C/D RNA binding (GO:0034512)
Species: Mus musculus
Database: miEAA, GO Annotations indirect mature

microRNAs (2):
mmu-miR-340-5p, mmu-miR-501-5p
